microRNA set: MYO5A
Species: Homo sapiens
Database: miEAA, NPInter mature

microRNAs (18):
- hsa-miR-145-3p
- hsa-miR-193a-3p
- hsa-miR-193b-3p
- hsa-miR-199a-3p
- hsa-miR-199b-3p
- hsa-miR-203a-3p
- hsa-miR-205-3p
- hsa-miR-224-3p
- hsa-miR-346
- hsa-miR-4272
- hsa-miR-489-3p
- hsa-miR-5195-3p
- hsa-miR-522-3p
- hsa-miR-541-3p
- hsa-miR-600
- hsa-miR-607
- hsa-miR-708-3p
- hsa-miR-92a-1-5p
